Set: EZH2 T-cell acute lymphoblastic leukemia hg19
Species: Homo sapiens
Database: Enrichr library ENCODE TF ChIP-seq 2015
Set type: target genes near binding peaks of a transcription factor in ChIP experiments
Resource: http://genome.ucsc.edu/ENCODE/downloads.html

Genes (2000):
AAK1, AARS2, AASDH, ABCA2, ABCA6, ABCB8, ABCD3, ABCE1, ABHD14A, ABHD14A-ACY1, ABHD15, ABHD2, ABHD3, ABR, ACAD11, ACBD6, ACOX3, ACP2, ACSL1, ACSM3, ACTR2, ACY1, ADAM22, ADAMTS3, ADAP2,
ADAT2, ADGRD1, ADGRG7, ADPRS, ADSL, AFMID, AGAP3, AGGF1, AGK, AGO3, AGPS, AGR2, AHCYL2, AIFM1, ALAD, ALAS1, ALDH5A1, ALDH6A1, ALG5, ALG9, ALKBH3, ALKBH5, AMN1, AMOT, ANAPC13,
ANK2, ANKHD1, ANKHD1-EIF4EBP3, ANKRD13B, ANKRD28, ANKRD40, ANKRD40CL, ANKRD42, ANKRD50, ANKS3, ANO6, ANO8, ANP32B, ANXA4, ANXA6, AP1B1, AP1M1, AP2B1, AP3M2, AP3S2, AP5B1, AP5Z1, APLP1, APOC1, APOL4,
APOOL, APRT, APTX, AQP7, AQR, AREL1, ARFGAP2, ARFGEF2, ARHGAP15, ARHGAP23, ARHGAP30, ARHGEF18, ARHGEF6, ARK2N, ARL1, ARL2, ARL2-SNX15, ARL3, ARL4D, ARL5B, ARL6, ARL6IP4, ARMC2, ARMC9, ARMCX1,
ARMCX4, ARPC5L, ARPP21, ASB3, ASCC2, ASCC3, ASH1L, ASH2L, ASIC4, ATF1, ATF5, ATG13, ATG2A, ATG4C, ATL1, ATL3, ATP1A1-AS1, ATP5ME, ATP6V0B, ATP6V1B2, ATP6V1C1, ATP6V1E1, ATP6V1H, ATPAF2, ATR,
ATRNL1, AXDND1, B4GALT7, BANF1, BAX, BAZ2A, BBLN, BBS1, BBS4, BBX, BCAR1, BCDIN3D, BCL2L12, BCL2L13, BCO1, BCORP1, BCRP2, BET1, BICD1, BICRA, BLCAP, BLOC1S1, BLOC1S1-RDH5, BMP2K, BMS1P4,
BNC1, BNIP3L, BORCS7, BORCS7-ASMT, BPGM, BRCA1, BRD8, BRD9, BRF1, BRME1, BRPF1, BTN3A2, BTNL8, BUB1B, BYSL, C10orf55, C11ORF48, C12orf42, C12orf60, C14orf93, C15orf40, C16orf46, C17orf75, C1orf159, C1orf21,
C1orf53, C1RL, C22orf39, C2CD2, C2orf68, C4orf51, C6orf147, C6orf52, C6orf62, CA11, CA14, CAAP1, CAD, CAGE1, CALHM5, CALR, CALU, CAMKMT, CAMLG, CAND2, CAPN1, CAPNS1, CAPZA1, CAPZA3, CARD6,
CARD8, CASP4, CBARP, CBLL1, CBX1, CBX3, CC2D1A, CCDC134, CCDC138, CCDC142, CCDC149, CCDC157, CCDC171, CCDC32, CCDC43, CCDC47, CCDC7, CCDC77, CCDC88A, CCDC9, CCL16, CCL26, CCNB1IP1, CCNDBP1, CCNL2,
CCT6A2P, CCT7, CCT8, CD163, CD1B, CD274, CD300A, CD320, CD3D, CD3E, CD4, CD40LG, CD84, CDC123, CDC20, CDC23, CDC25C, CDC26, CDC27, CDC37, CDC42BPG, CDC42EP3, CDC6, CDCA5, CDCA7,
CDK5RAP1, CDK5RAP2, CDKN2AIP, CENPBD1P, CENPH, CENPL, CENPT, CENPW, CEP120, CEP162, CEP20, CEP290, CEP43, CEP57, CEP70, CEP95, CERS5, CES2, CES3, CFAP20, CFAP418, CFAP52, CFLAR, CGGBP1, CHCHD10,
CHORDC1, CHRNB1, CHRNB2, CHST7, CIAO2B, CIB2, CILK1, CIMAP3, CIMIP6, CISD1, CIT, CIZ1, CLCN6, CLCN7, CLEC4E, CLEC9A, CLHC1, CLN3, CLNS1A, CLPTM1, CLTC, CLYBL, CMTM8, CMTR1, CNGA2,
CNOT1, CNOT2, CNOT9, COA4, COA6, COA8, COBLL1, COG3, COG4, COG5, COG7, COG8, COMMD2, COMMD4, COMMD5, COMMD8, COPE, COPG2, COPS5, COPS6, COQ10A, COQ3, COQ4, COQ8B, COX16,
COX18, COX19, COX6C, COX8A, CP, CPLANE1, CPSF7, CPVL, CRACR2A, CRAMP1, CRBN, CREG1, CREG2, CRLF3, CRYGA, CRYL1, CSF2RA, CSKMT, CSTB, CSTF2, CSTF2T, CTDP1, CTPS1, CTSG, CTTN,
CUL2, CWC25, CXCL1, CXCR3, CXXC5, CYB561A3, CYB5B, CYP2B6, CYP2C19, CYP2R1, CZIB, DALRD3, DAPL1, DARS2, DBF4B, DBNL, DCAF11, DCAF13, DCDC1, DCLRE1C, DCP2, DCPS, DDX1, DDX17, DDX18,
DDX28, DDX41, DDX55, DECR1, DEDD2, DEF8, DEFB132, DENND1B, DENND1C, DEPDC5, DERL2, DFFA, DGCR5, DGKZ, DHDDS, DHDH, DHRS11, DHRS3, DHX29, DHX34, DHX35, DHX40, DIAPH3, DIS3, DIXDC1,
DLEU2, DLG4, DLGAP1-AS1, DLK2, DLST, DMKN, DMP1, DNAAF8, DNAI7, DNAJA2, DNAJA3, DNAJB12, DNAJB9, DNAJC10, DNAJC16, DNAJC24, DNAJC28, DNAL1, DNMT3A, DNMT3B, DOCK7, DOLPP1, DPH1, DPH5, DPY19L1,
DPY19L4, DPY30, DPYD, DRAXIN, DSCC1, DST, DTWD1, DUSP10, DUT, DVL2, DYNC2I2, DYNC2LI1, DYNLT2, DYNLT2B, DYNLT3, DYRK3, DZANK1, E2F7, EAF1, EARS2, EBP, EBPL, ECH1, EDC4, EDN1,
EEF1AKMT2, EEF1G, EFCAB7, EFHD1, EFNA1, EHD3, EHD4, EIF1AD, EIF1AY, EIF2B2, EIF2B3, EIF3L, EIF4G2, EIF4G3, EIF5A, ELF1, ELMOD2, ELOVL6, ELP2, ELP4, EMB, EMBP1, EMG1, EML2, EML6,
ENTPD3, EOMES, EPOP, EPS15, EPSTI1, ERCC1, ERCC3, ERICH6, ERLEC1, ERMARD, ERP44, ESS2, ETF1, ETFRF1, EXOC1, EXOC2, EXOC7, EXOSC4, EXOSC6, EXTL3, F8, FADD, FAF2, FAHD1, FAHD2A,
FAIM2, FAM110A, FAM151B, FAM161B, FAM169A, FAM171A1, FAM171B, FAM219B, FAM221B, FAM227B, FAM229B, FAM32A, FAM53C, FAN1, FANCD2, FANCE, FANCF, FASTKD5, FBN1, FBXL9P, FBXO22, FBXO48, FBXO6, FBXW11, FBXW7,
FBXW8, FCF1, FCSK, FDPS, FERMT3, FGF7, FGFBP3, FGFR1, FGGY, FGL2, FHL2, FILIP1, FITM2, FKBP11, FKBP1A, FKBP1A-SDCBP2, FLCN, FLJ40852, FLJ45079, FLT3LG, FLT4, FLVCR1, FLVCR1-DT, FMO1, FNIP1,
FNTA, FOLR2, FRG1BP, FUBP1, FUCA1, FUNDC1, FUS, FUZ, FYRD1, FZD5, G6PC1, GAA, GABARAP, GABPB1, GABRR3, GALT, GAPT, GAR1, GAS5, GAS6, GAS7, GBGT1, GCNT1, GDI2, GEMIN4,
GEMIN7, GET1, GET3, GFM2, GFOD2, GID4, GLB1L, GLB1L2, GLMN, GLT8D1, GLYATL2, GLYCTK, GMFG, GNB2, GNG11, GNG2, GNPDA2, GNS, GOLGA5, GOLGB1, GON4L, GON7, GORAB, GORASP1, GOT1,
GPALPP1, GPAM, GPATCH11, GPD1L, GPI, GPKOW, GPR15, GPR150, GPR19, GPS2, GRAMD1C, GRPEL2, GRWD1, GSDMC, GSPT1, GSTCD, GTF2A1, GTF2B, GTF2I, GTF3C3, GTF3C4, GTF3C5, GUCY1A1, GUF1, GUSBP11,
GYG1, H1-0, H2AC6, H2AC8, HACD1, HACD3, HADHA, HAGH, HASPIN, HAUS5, HBB, HBBP1, HBS1L, HCAR1, HCCS, HCFC2, HCLS1, HCN3, HCST, HDHD5, HEATR5B, HECA, HELQ, HENMT1, HERC1,
HIGD2A, HIGD2B, HINT3, HIRIP3, HMBOX1, HMGB2, HMGCL, HMGCR, HMGN2P46, HNRNPA1L2, HNRNPUL2, HNRNPUL2-BSCL2, HOOK2, HOPX, HPS5, HS3ST5, HSCB, HSD17B12, HSD17B4, HSD3B7, HSDL2, HSF2BP, HSPA4, HSPA5, HSPA6,
HSPH1, HTR3C, HYCC2, IARS2, IDE, IDH2, IDS, IER2, IFIT5, IFNA17, IFNA2, IFNA22P, IFT122, IFT22, IFT70B, IFT74, IFT88, IGBP1, IGFN1, IGHMBP2, IL10RB, IL17A, IL17D, IL1RAP, IL4R,
INKA1, INTS12, INTS14, INTS2, INTS8, INTU, INVS, IPO13, IPO4, IQCF2, IQGAP3, IRF2BP2, IRF2BPL, ISG20, ISM1, ITGA7, ITGB1BP1, ITGB3BP, ITGB7, ITIH2, ITIH5, ITPKB, ITPKC, IVD, IVNS1ABP,
JADE2, JARID2, JKAMP, JMY, JPX, JUNB, KANSL3, KAT5, KBTBD7, KCTD19, KCTD5, KDM1A, KDM2A, KDSR, KHDC1, KIAA0825, KIAA0930, KIAA1328, KIAA1586, KIF13B, KIF18B, KIF20A, KIF3A, KIF9, KIFAP3,
KLC2, KLF2, KLHDC1, KLHDC2, KLHDC4, KLHL18, KLHL2, KLHL23, KLHL5, KNG1, KRCC1, KRT4, KRTAP13-1, KRTAP13-4, KRTAP9-1, KRTCAP2, KYAT3, L3HYPDH, LACTB2, LAIR2, LAMP1, LARP7, LAX1, LCE1B, LCE1C,
LCK, LCN6, LEMD2, LENG1, LEO1, LEPROTL1, LGALS16, LHFPL1, LIAS, LILRA1, LILRA5, LILRB2, LILRP2, LIMK2, LIN54, LIN9, LINC-PINT, LINC00272, LINC00326, LINC00520, LINC00526, LINC00615, LINC00619, LINC00626, LINC01138,
LINC01547, LINC01816, LINS1, LIPT1, LIPT2, LMTK3, LNP1, LOC100128252, LOC100128398, LOC100128640, LOC100128788, LOC100129361, LOC100129387, LOC100129518, LOC100129858, LOC100130231, LOC100130557, LOC100130581, LOC100130691, LOC100130890, LOC100131564, LOC100132356, LOC100133091, LOC100134229, LOC100134713,
LOC100192426, LOC100216001, LOC100270804, LOC100287177, LOC100287944, LOC100288198, LOC100288432, LOC100289255, LOC100289341, LOC100289361, LOC100302650, LOC100505622, LOC100505783, LOC100505854, LOC100506023, LOC100506394, LOC100506469, LOC100506713, LOC100506733, LOC100506757, LOC100506810, LOC100506874, LOC100507055, LOC100507096, LOC100507401,
LOC100507495, LOC100507557, LOC100616668, LOC100630918, LOC147804, LOC149086, LOC149950, LOC150776, LOC152225, LOC255411, LOC283867, LOC283922, LOC284385, LOC286186, LOC339593, LOC389634, LOC400027, LOC400950, LOC401431, LOC641298, LOC641467, LOC643770, LOC644714, LOC646762, LOC652276,
LOC728730, LOC728752, LOC729177, LOC729852, LOC92249, LONP1, LPCAT3, LRCH3, LRCH4, LRP1, LRRC1, LRRC17, LRRC28, LRRC34, LRRC36, LRRN1, LSM1, LSM6, LUC7L3, LY6E, LY6E-DT, LYAR, LYRM2, LYSMD2, LZTR1,
M6PR, MAD2L1, MAML2, MAMLD1, MAN1B1, MAN2C1, MANBA, MANEA, MAP1LC3B2, MAP3K1, MAP3K4, MAP3K7CL, MAPK1IP1L, MAPK8IP1, MAPK8IP3, MAPKAP1, MAPKBP1, MARCHF7, MARCKSL1, MAST4, MAT2A, MAT2B, MBD4, MBNL1-AS1, MBOAT1,
MBTPS2, MCFD2, MCOLN1, MCRS1, MCTS1, MDFI, MDFIC, MDH2, MDM2, MDP1, MED15, MED20, MED22, MED23, MED24, MED30, MED4, MEF2A, METAP2, METTL21A, METTL25, METTL6, MFN1, MGC15885, MGC72080,
MICU1, MIEN1, MIGA2, MIPEP, MIR1181, MIR1283-1, MIR1292, MIR1323, MIR181A2HG, MIR210, MIR216B, MIR3153, MIR3190, MIR3191, MIR345, MIR3936, MIR4280, MIR4302, MIR4462, MIR449C, MIR4531, MIR4703, MIR4707, MIR4710, MIR4757,
MIR4780, MIR483, MIR516B1, MIR519D, MIR638, MIR648, MIR659, MIR7-2, MIRLET7I, MISO1, MITD1, MKKS, MKRN2, MLF2, MMP10, MMP19, MMS22L, MNAT1, MOB1B, MOCS3, MON1A, MOV10, MPI, MPLKIP, MPPE1,
MRE11, MRGPRX4, MRNIP, MRPL1, MRPL16, MRPL21, MRPL24, MRPL28, MRPL30, MRPL32, MRPL37, MRPL4, MRPL46, MRPL48, MRPL53, MRPS10, MRPS11, MRPS16, MRPS18A, MRPS18C, MRPS7, MRTFB, MS4A7, MSX2, MTERF4,
MTHFR, MTMR2, MTOR, MTREX, MTSS2, MTX1, MUS81, MVD, MX1, MYBBP1A, MYBL1, MYH8, MYL1, MYL12B, MYL2, MYNN, MYO19, NAA50, NAA80, NACA2, NAE1, NAGK, NAGPA, NAPEPLD, NAPG,
NASP, NBN, NCAPD2, NCOA4, NCSTN, NDC1, NDFIP1, NDST4, NDUFAB1, NDUFAF1, NDUFAF5, NDUFB10, NDUFB3, NDUFS7, NECAP1, NECTIN2, NEDD4, NEIL3, NEK11, NEURL2, NFRKB, NFU1, NGRN, NHLRC3, NIBAN3,
NIF3L1, NIP7, NIPSNAP3A, NIT1, NKAP, NKG7, NKX1-2, NLRC3, NLRP3, NME1, NME1-NME2, NMI, NMS, NMT1, NNT, NOCT, NOD1, NOG, NOL11, NOP10, NOP14, NOP14-AS1, NOP2, NOX1, NPHP1,
NPL, NRG4, NSA2, NSL1, NSMCE1, NSMCE2, NSMCE3, NSMCE4A, NSUN2, NSUN6, NTMT2, NTRK3, NUBP1, NUCB2, NUCLEOLIN, NUDC, NUDT17, NUDT19, NUDT21, NUF2, NUFIP1, NUP107, NUP153, NUP160, NUP43,
NUP62, NVL, OAS2, OASL, ODAD3, OFD1, OGA, OGDH, OGFOD2, OGT, OPLAH, OR10A5, OR10J5, OR13H1, OR1F1, OR1L8, OR2S2, OR3A4P, OR51I1, OR6C74, OR7G1, OR8A1, OR9A2, ORC2, ORC3,
ORMDL3, OSBP, OSBPL8, OSER1, OXSR1, P4HA1, PAF1, PAIP2, PAK1IP1, PAK4, PAN2, PAQR3, PARP10, PARP14, PARP15, PARP9, PARPBP, PATE1, PATE4, PATZ1, PBXIP1, PCAT1, PCBP1, PCCA, PCDHB8,
PCDHGB3, PCDHGC3, PCGF3, PCM1, PCTP, PCYT1A, PDAP1, PDCD1LG2, PDCD2L, PDE6A, PDE9A, PDF, PDXDC1, PDZD11, PDZD7, PDZD9, PELI3, PELO, PEMT, PEX1, PEX12, PEX3, PEX39, PFAS, PFDN2,
PFKFB2, PFKM, PFN4, PGAP1, PGBD1, PGLS, PHACTR2, PHB2, PHF5A, PHF8, PIERCE1, PIGB, PIGC, PIGL, PIGX, PIGY, PISD, PITPNM1, PITRM1, PKN3, PLA2G1B, PLAC4, PLCXD1, PLEKHA8P1, PLEKHG2,
PLEKHM3, PLOD1, PLOD2, PLS1, PLSCR3, PLTP, PLXDC1, PMAIP1, PMS1, PMVK, PNKP, PNPO, POFUT3, POLB, POLE2, POLI, POLR1E, POLR1F, POLR1H, POLR2B, POLR2I, POLR2K, POLR3C, POLR3F, POM121L2,
POMP, POP4, POU6F1, POU6F2, PPID, PPIH, PPIL1, PPIL2, PPM1G, PPM1M, PPP1R37, PPP1R3E, PPP4R2, PPP4R3A, PPP4R3B, PPP6R1, PPWD1, PRCC, PRDM1, PREB, PREPL, PRG3, PRKACA, PRKAR1A, PRKCE,
PRMT2, PRMT7, PROCA1, PRORP, PRORSD1P, PROSER1, PRPF3, PRPF4, PRPS2, PRR11, PRR14L, PRR30, PRRC2C, PRRT3, PRSS57, PSMA2, PSMB1, PSMB10, PSMB2, PSMC1, PSMC5, PSMD9, PSME3, PSMG1, PTPRCAP,
PTRHD1, PXK, PXMP2, PXMP4, PXT1, PYCR1, PYCR2, PYGL, PYM1, RAB27B, RAB33B, RAB3D, RAB6D, RABGAP1L, RAD50, RAD51C, RAD54B, RAD9A, RANGRF, RAPGEF3, RARB, RARS2, RASA2, RASAL3, RASGRP2,
RASGRP3, RASL10A, RB1, RBIS, RBM14, RBM14-RBM4, RBM18, RBM28, RBM41, RBM42, RBM45, RBMXL1, RBSN, RCOR2, RDH13, REEP5, RELL1, RERE, REV3L, REX1BD, REXO4, RFC1, RFTN2, RFXANK, RGCC,
RGS10, RGS3, RGS5, RHEBL1, RHOV, RHPN1-AS1, RICTOR, RIF1, RIGI, RINT1, RIOK1, RIT1, RITA1, RLF, RNASEH1, RNASEH2A, RNASEK, RNASEK-C17orf49, RNF114, RNF121, RNF138P1, RNF145, RNF19B, RNF216, RNF222,
RNF24, RNF40, RNPEP, RNPS1, RNU11, RNU12, RP2, RPAP2, RPAP3, RPF2, RPL10A, RPL13, RPL18, RPL19, RPL23, RPL24, RPL27A, RPL29, RPL32P3, RPL35, RPL35A, RPL6, RPL7, RPL7A, RPL9,
RPLP0, RPP25, RPP38, RPRD2, RPS10, RPS10-NUDT3, RPS15, RPS2, RPS26, RPS3, RPS4Y1, RPS6, RPS6KB2, RPS6KC1, RPS9, RPSA, RPUSD4, RRAGD, RRP1B, RRP7A, RSBN1, RSL1D1, RSRP1, RSU1, RTCA,
RTN4R, RTTN, RUNX2, RUSC1-AS1, RUSF1, RYBP, S100B, S1PR1, S1PR4, SAA1, SAA2, SAA2-SAA4, SAA4, SACS, SAMSN1, SAR1B, SASS6, SAXO5, SCAMP2, SCAP, SDCBP, SDR39U1, SDSL, SEC14L1, SEC14L2,
SEC23IP, SEC31A, SELENOH, SEMA3E, SEMA4B, SEMA6C, SENP1, SEPTIN12, SEPTIN9, SETDB2, SETX, SF3A2, SF3A3, SF3B3, SF3B5, SFPQ, SFSWAP, SFXN3, SGCG, SGMS2, SGPP1, SH2B1, SH3D19, SH3GLB1, SHF,
SHFL, SHISA7, SIKE1, SIN3A, SIRT4, SIRT6, SIT1, SIX5, SKA2, SLAIN2, SLBP, SLC10A7, SLC12A9, SLC16A1, SLC16A3, SLC17A6, SLC18B1, SLC1A4, SLC25A1, SLC25A16, SLC25A24, SLC25A38, SLC25A46, SLC25A6, SLC26A3,
SLC33A1, SLC35A3, SLC35B1, SLC35B3, SLC35E4, SLC36A4, SLC38A1, SLC38A7, SLC39A11, SLC39A9, SLC40A1, SLC5A4, SLC60A2, SLC66A3, SLC6A14, SLC7A6OS, SLC8B1, SLC9A7, SLC9B2, SLCO2B1, SLF1, SLFN14, SLX9, SMAD4, SMAP1,
SMARCC1, SMC3, SMDT1, SMG9, SMIM15, SMIM7, SMIM8, SMPD1, SMPD2, SMPDL3B, SNAI1, SNAPC3, SNF8, SNHG15, SNHG20, SNHG29, SNHG32, SNHG6, SNHG7, SNORA50C, SNORA62, SNORD114-15, SNORD27, SNORD43, SNORD48,
SNORD60, SNORD74, SNRNP27, SNRNP35, SNRNP40, SNU13, SNUPN, SNX12, SNX15, SNX16, SNX29, SORL1, SP110, SPATA17, SPATS2, SPC24, SPECC1L, SPEF2, SPHK2, SPOUT1, SPPL2A, SPRING1, SPRR1B, SPRR2A, SRD5A1,
SREBF1, SREK1IP1, SRRM2, SRRT, SRSF11, SSBP1, SSR4, ST3GAL1, ST7L, STAG1, STAP1, STAR, STARD4, STAT1, STAT2, STIL, STK16, STK32B, STK39, STOML2, STX18, STX8, STYXL1, SUCLG1, SUGP1,
SUGT1, SUGT1P3, SULT1C2, SULT2A1, SUMF1, SUPT3H, SUPT5H, SUPV3L1, SURF6, SUSD5, SUV39H1, SV2A, SVIL, SVOPL, SYF2, SYP, SYS1-DBNDD2, SYTL5, TACO1, TADA3, TAF13, TAF1A, TAF7, TAF8, TAMM41,
TAS2R8, TAS2R9, TASOR, TATDN3, TBC1D13, TBC1D17, TBC1D22A, TBC1D22B, TBL3, TCEA1, TCEAL1, TCEANC, TDG, TDP1, TDRKH, TEC, TEFM, TEK, TEKT2, TENT2, TEP1, TET1, TEX10, TEX44, TFAM,
TFB1M, TFCP2, TFPT, THADA, THAP5, THAP8, THAP9, THOC5, THSD1P1, THUMPD1, THUMPD3, TIAL1, TICAM1, TIGD1, TIGD6, TIMM13, TIMM22, TIMM8A, TIMM9, TIPE2, TIRAP, TKT, TLE2, TLR5, TM2D1,
TM2D2, TM4SF4, TM7SF2, TMCO1, TMED1, TMED10, TMED9, TMEM101, TMEM106C, TMEM109, TMEM128, TMEM145, TMEM14A, TMEM150A, TMEM165, TMEM167B, TMEM17, TMEM170A, TMEM186, TMEM191A, TMEM203, TMEM208, TMEM209, TMEM213, TMEM39A,
TMEM41A, TMEM60, TMEM62, TMEM63A, TMEM68, TMEM91, TMEM9B, TMOD2, TMSB4Y, TMT1B, TMTC3, TMX1, TNFAIP8L2-SCNM1, TNKS2, TOB2, TOE1, TOGARAM1, TOMM22, TP53BP2, TP53TG1, TPD52, TPGS2, TPK1, TPP1, TRADD,
TRAFD1, TRAP1, TRAPPC8, TREML2, TREX1, TRIM13, TRIM2, TRIM25, TRIM3, TRIM5, TRIM63, TRIP11, TRIP13, TRMT10C, TRMT11, TRMT2A, TRMT44, TRO, TRPM2, TRPM6, TRPV3, TRUB2, TSC22D3, TSG101, TSHZ3,
TSNAX, TSNAX-DISC1, TSPAN3, TSPAN9, TSPYL3, TTBK2, TTC13, TTC21A, TTC31, TTLL2, TUBA1C, TUBA4B, TUBA8, TUBE1, TUBGCP6, TUFM, TUT1, TWF2, TWSG1, TXK, TXLNA, TXLNGY, TXN, TYK2, TYW5,
U2SURP, UAP1, UBAC2-AS1, UBAP1, UBB, UBC, UBE2D1, UBE2D3, UBE2F, UBE2F-SCLY, UBE2G2, UBE2I, UBE2J1, UBE2O, UBE2S, UBE2T, UBE3B, UBFD1, UBOX5, UBR7, UBXN1, UEVLD, UFD1, UFSP2, UNC13B,
UNC93B1, UNK, UPF3A, UPK1B, UQCC3, UQCR10, UQCRFS1, UQCRQ, URM1, UROS, USF1, USP13, USP15, USP19, USP20, USP21, USP38, USP8, USP9X, USPL1, UTP3, UTS2, VAMP1, VAMP4, VAMP5,
VASP, VCF2, VCPIP1, VDAC3, VEPH1, VPS13B, VPS18, VPS35, VPS50, VPS51, VRK2, VSIG1, VSIG10, VTA1, VTI1A, VTI1B, VTRNA1-1, WARS1, WASH2P, WASHC5, WBP1, WBP11, WDFY2, WDR24, WDR25,
WDR3, WDR31, WDR33, WDR36, WDR37, WDR41, WDR54, WDR83OS, WDR87, WDR89, WFDC10B, WHAMMP3, WSB1, WTAP, XPNPEP2, XTBD1, XYLB, YBEY, YJU2, YKT6, YLPM1, YPEL2, YTHDC1, YWHAEP7, ZAP70,
ZBED3, ZBED8, ZBTB1, ZBTB14, ZBTB17, ZBTB26, ZBTB45, ZC3H15, ZC3H6, ZC3H7B, ZC3H8, ZDHHC23, ZDHHC24, ZDHHC5, ZDHHC6, ZDHHC9, ZFAND4, ZFP1, ZFP36, ZFPL1, ZGRF1, ZKSCAN4, ZKSCAN8, ZMAT3, ZNF136,
ZNF174, ZNF175, ZNF180, ZNF213, ZNF221, ZNF235, ZNF24, ZNF256, ZNF260, ZNF263, ZNF266, ZNF280A, ZNF282, ZNF284, ZNF292, ZNF335, ZNF350, ZNF354A, ZNF354B, ZNF367, ZNF384, ZNF391, ZNF394, ZNF408, ZNF410,
ZNF425, ZNF426, ZNF429, ZNF432, ZNF441, ZNF442, ZNF443, ZNF473, ZNF48, ZNF490, ZNF500, ZNF506, ZNF510, ZNF517, ZNF526, ZNF536, ZNF546, ZNF548, ZNF559-ZNF177, ZNF562, ZNF566, ZNF568, ZNF569, ZNF57, ZNF571,
ZNF575, ZNF583, ZNF586, ZNF593, ZNF606, ZNF607, ZNF611, ZNF614, ZNF619, ZNF620, ZNF621, ZNF622, ZNF629, ZNF638, ZNF641, ZNF649, ZNF663P, ZNF669, ZNF70, ZNF708, ZNF709, ZNF721, ZNF749, ZNF76, ZNF761,
ZNF77, ZNF771, ZNF774, ZNF777, ZNF778, ZNF781, ZNF782, ZNF785, ZNF791, ZNF805, ZNF813, ZNF816, ZNF816-ZNF321P, ZNF829, ZNF843, ZNF846, ZNF85, ZNF875, ZNF91, ZNF93, ZNHIT6, ZSCAN12, ZSCAN23, ZSCAN25, ZWILCH
